# SNARE complex

Organism: Arabidopsis thaliana
Source: Gene Ontology annotations
Aspect: cellular component
Evidence codes: IBA biological aspect of ancestor; IDA direct assay; IEA electronic annotation; IPI physical interaction; ISS sequence or structural similarity

A protein complex involved in membrane fusion; a stable ternary complex consisting of a four-helix bundle, usually formed from one R-SNARE and three Q-SNAREs with an ionic layer sandwiched between hydrophobic layers. One well-characterized example is the neuronal SNARE complex formed of synaptobrevin 2, syntaxin 1a, and SNAP-25.

Genes annotated directly (14):
- ATYKT62 (Synaptobrevin family protein): part of, IDA PMID:15919093; IBA; IEA
- NPSN11 (Putative plant snare 11): part of, IEA; IBA
- NPSN12 (Putative plant snare 12): part of, IEA; IBA
- NPSN13 (Putative plant snare 13): part of, IEA; IBA
- SNAP29 (synaptosomal-associated protein SNAP25-like 29): part of, IEA
- SNAP30 (soluble N-ethylmaleimide-sensitive factor adaptor protein 30): part of, IEA
- SNAP33 (soluble N-ethylmaleimide-sensitive factor adaptor protein 33): part of, IEA
- SYP121 (syntaxin of plants 121): part of, IDA PMID:25082856; IDA PMID:32699172; IBA; ISS PMID:14586469
- SYP41 (syntaxin of plants 41): part of, IDA PMID:15919093; IBA
- SYP61 (syntaxin of plants 61): part of, IDA PMID:15919093; IDA PMID:21826108; IBA
- VAMP727 (vesicle-associated membrane protein 727): part of, IPI with SYP51, SGR4, VAM3 PMID:18984676; IBA
- VPS45 (vacuolar protein sorting 45): part of, IDA PMID:19251905; IEA
- VTI1B (Vesicle transport v-SNARE family protein): part of, IDA PMID:15919093; IBA
- YKT61 (SNARE-like superfamily protein): part of, IDA PMID:15919093; IBA; IEA

Genes annotated directly: part of, IBA (43):
AT1G16225, AT1G16230, AT1G54110, AT5G52270, ATSYP24, GOS11, GOS12, MEMB11, MEMB12, SAR1, SEC22, SGR4, SYP111, SYP112, SYP122, SYP123, SYP124, SYP125, SYP131, SYP132, SYP21, SYP23, SYP31, SYP32, SYP42,
SYP43, SYP51, SYP52, SYP71, SYP72, SYP73, SYP81, VAM3, VAMP711, VAMP712, VAMP713, VAMP714, VAMP721, VAMP723, VAMP724, VAMP725, VAMP726, VTI13

Identifier: GO:0031201
Parent terms: is a membrane protein complex; part of cytoplasm
